Organism: Homo sapiens
Source: DSigDB
Evidence: PubChem bioassay activity

Targets (9):
- STK33 (serine/threonine kinase 33)
- MITF (melanocyte inducing transcription factor)
- ALDH1A1 (aldehyde dehydrogenase 1 family member A1): Potency 8.9125 uM
- ATAD5 (ATPase family AAA domain containing 5): Potency 0.3969 uM; Potency 0.997 uM
- DYRK1A (dual specificity tyrosine phosphorylation regulated kinase 1A): Potency 0.013 uM
- TDP1 (tyrosyl-DNA phosphodiesterase 1): Potency 0.2756 uM; Potency 0.49 uM; Potency 0.5174 uM; Potency 0.5805 uM
- CLK4 (CDC like kinase 4): Potency 0.0116 uM
- RGS12 (regulator of G protein signaling 12)
- GNAI1 (G protein subunit alpha i1)

Compound: 5-Iodotubercidin
